# regulation of follicle-stimulating hormone secretion

Organism: Macaca mulatta
Source: Gene Ontology annotations
Aspect: biological process
Evidence codes: IEA electronic annotation

Any process that modulates the frequency, rate or extent of the regulated release of follicle-stimulating hormone.

Genes annotated directly (2):
- INHA (inhibin subunit alpha): involved in, IEA
- INHBA (inhibin subunit beta A): involved in, IEA

Further genes annotated to more specific terms (1):
- INHBB (inhibin subunit beta B)

Identifier: GO:0046880
Synonyms: regulation of follicle stimulating hormone secretion; regulation of FSH secretion
Parent terms: is a regulation of gonadotropin secretion
Regulates: regulates follicle-stimulating hormone secretion
Child terms with annotated genes: positive regulation of follicle-stimulating hormone secretion (1); negative regulation of follicle-stimulating hormone secretion (1)
